DUSP12
Homo sapiens, Enrichr library Enrichr Submissions TF-Gene Coocurrence

Set type: genes that most often occur with a transcription factor in gene lists submitted by users
Resource: http://amp.pharm.mssm.edu/Enrichr

Genes (299):
CLTC, HOOK2, RRS1, POLE3, CCT7, NFKB1, CCND1, DUSP6, HSPD1, DECR1, NSUN2, PHGDH, FADS1, IDH1, SOX4, PRC1, CCT2, IVNS1ABP, MAD2L1, ATP1B1, RCL1, HYOU1, HMGB2, CENPF, PRNP,
SRSF7, NOTCH1, HOOK1, MAT2A, GPI, UCK2, DHX9, SERBP1, CDC37, NME1, CACYBP, DDIT4, LBR, COLEC11, RSL1D1, CALU, EIF4EBP1, GDF15, EIF4A1, PSMG1, SDHC, NUSAP1, DDX21, POLR1B, PRXL2A,
EZH2, DAP3, UQCR10, GNPDA1, HMBS, MARS1, ACTR2, ODC1, NUCKS1, EIF5, SEPHS2, DDOST, GART, DUSP1, COPS3, PDPK1, TYMS, RPS25, ERRFI1, KIF11, EIF4A2, WDR75, PRIM1, KIF2C, DONSON,
ID3, ARHGEF2, PFKFB3, HINT1, LDHA, B3GNT2, LACTB2, MRPL15, LITAF, HSPA8, IFRD1, MYO1B, DNPEP, CCN1, XRCC5, PXDN, FADS2, HNRNPH1, MRPL9, AURKB, NFIL3, MRPS12, MCM2, SRCAP, DDIT3,
XPOT, PLAU, ACTN1, NIFK, RFC4, PRPF19, SRRT, RND3, HSPH1, TFAM, LAMC1, NELFCD, TNFRSF12A, ADK, PITRM1, RMI2, PRDX6, EPRS1, COX4I1, ABCE1, SPRED2, S100A10, ASPM, PARP1, IDI1,
HSPE1, SLC20A1, VIM, EIF3G, GADD45A, GLS, SHMT2, NCOA3, DUT, MRPL41, GNL2, PPA1, SRSF1, NUCLEOLIN, TUBB, UBE2T, CIRBP, STIP1, FTH1, PKN1, TRIB1, ATF6, CHEK2, TSEN15, HNRNPD,
DDX18, CTDSP2, CDK6, FDFT1, WSB1, ASNS, CDK1, FOS, PSAT1, CCNA2, DUSP5, DNMT1, LRIG1, MYC, CDKN1A, MCM3, PCNA, PPP1R14B, SNRPA1, CEBPB, BHLHE40, SRSF6, RPF2, DHX15, MLF2,
RRM2, C1QBP, PFDN2, SLC7A5, EIF1, PPP1R15A, TARS1, ZFP36L1, SF3B1, ENO1, CISD1, MAPRE1, FIGNL1, FANCA, CDC20, POLR1G, HNRNPU, SRM, SRSF2, EGR2, TMEM109, SERPINB8, CAMSAP2, SARS1, SPRY4,
HMGCS1, RANBP1, H2AX, EFNA2, TAGLN2, CKS2, TOP2A, ITM2C, DDR2, GPN1, ANXA1, NOP58, CTPS1, ATIC, FARSB, PPIF, HSPA9, DDX59, TMEM9, F11R, RGS2, THAP12, ECT2, TUBB6, LMNA,
TFRC, CDK4, TXNIP, STAT1, SDF2L1, HHAT, MCM6, SET, VSIG2, CELSR1, SOAT2, KPNA2, GDI2, JUN, BRIX1, ILF2, RDH10, OSER1, TNC, CISD2, CALM1, LTV1, RAN, CKS1B, EXOSC8,
SRP9, DKC1, PHLDA1, CDC7, CSTB, SLC1A5, DCTPP1, GNL3, ZMIZ1, FUBP1, MTHFD2, NOP56, UAP1, RRP15, H2AZ1, KPNB1, PTMA, ATF4, GOT1, CCDC86, EBNA1BP2, HNRNPA2B1, USF1, GARS1, UCHL5,
HNRNPM, FEN1, HSP90AA1, FASN, SNRPB, SLC7A1, PLK1, PARK7, MRPS7, SMAD7, IMPDH2, SYNCRIP, FDPS, DNAJC9, TRAF3, PDLIM7, EGR1, CDC25A, RPL3, GTPBP4, REXO2, FLNB, MT2A, CREG1
